# UXS1

Organism: Homo sapiens
Source: miEAA, NPInter mature

microRNAs (105):
hsa-miR-3150a-3p, hsa-miR-4326, hsa-miR-520b-3p, hsa-miR-1226-3p, hsa-miR-130a-3p, hsa-miR-423-3p, hsa-miR-1304-5p, hsa-miR-152-3p, hsa-miR-582-3p, hsa-miR-3175, hsa-miR-708-3p, hsa-miR-4306, hsa-miR-148b-3p, hsa-miR-10a-3p, hsa-miR-302a-3p, hsa-miR-4311, hsa-miR-132-3p, hsa-miR-19a-3p, hsa-miR-545-3p, hsa-miR-506-3p, hsa-miR-143-3p, hsa-miR-4272, hsa-miR-93-3p, hsa-miR-124-3p, hsa-miR-520e-3p,
hsa-miR-770-5p, hsa-miR-520d-3p, hsa-miR-4300, hsa-miR-30e-3p, hsa-miR-301a-3p, hsa-miR-373-3p, hsa-miR-376a-5p, hsa-miR-4295, hsa-miR-17-3p, hsa-miR-624-3p, hsa-miR-412-3p, hsa-miR-548f-3p, hsa-miR-1256, hsa-miR-505-3p, hsa-miR-526b-3p, hsa-miR-548g-3p, hsa-miR-138-2-3p, hsa-miR-20b-3p, hsa-miR-302b-3p, hsa-miR-20a-3p, hsa-miR-520a-3p, hsa-miR-1276, hsa-miR-185-3p, hsa-miR-524-3p, hsa-miR-3163,
hsa-miR-3180-3p, hsa-miR-3139, hsa-miR-26b-3p, hsa-miR-4281, hsa-miR-106a-3p, hsa-miR-499a-3p, hsa-miR-30a-3p, hsa-miR-28-3p, hsa-miR-520c-3p, hsa-miR-372-3p, hsa-miR-145-3p, hsa-miR-583, hsa-miR-1911-3p, hsa-miR-4269, hsa-miR-1205, hsa-miR-5195-3p, hsa-miR-548t-5p, hsa-miR-10b-3p, hsa-miR-302c-3p, hsa-miR-3184-5p, hsa-miR-509-3p, hsa-miR-106b-3p, hsa-miR-196b-3p, hsa-miR-365a-3p, hsa-miR-497-3p,
hsa-miR-642a-5p, hsa-miR-548a-3p, hsa-miR-4328, hsa-miR-509-3-5p, hsa-miR-301b-3p, hsa-miR-19b-1-5p, hsa-miR-30d-3p, hsa-miR-454-3p, hsa-miR-130b-3p, hsa-miR-519b-3p, hsa-miR-1914-3p, hsa-miR-501-3p, hsa-miR-4304, hsa-miR-302e, hsa-miR-548k, hsa-miR-519c-3p, hsa-miR-375-3p, hsa-miR-9-3p, hsa-miR-148a-3p, hsa-miR-3666, hsa-miR-302d-3p, hsa-miR-330-3p, hsa-miR-939-5p, hsa-miR-4286, hsa-miR-920,
hsa-miR-548e-3p, hsa-miR-519d-3p, hsa-miR-519a-3p, hsa-miR-548o-3p, hsa-miR-1184
